pyrimidine deoxyribonucleotide catabolic process
Homo sapiens, Gene Ontology annotations

The chemical reactions and pathways resulting in the breakdown of a pyrimidine deoxyribonucleotide, a compound consisting of nucleoside (a pyrimidine base linked to a deoxyribose sugar) esterified with a phosphate group at either the 3' or 5'-hydroxyl group of the sugar.

Identifier: GO:0009223
Synonyms: pyrimidine deoxyribonucleotide breakdown; pyrimidine deoxyribonucleotide catabolism; pyrimidine deoxyribonucleotide degradation
Parent terms: is a pyrimidine nucleotide catabolic process; is a pyrimidine deoxyribonucleotide metabolic process; is a deoxyribose phosphate catabolic process
Child terms with annotated genes: dCMP catabolic process (8); dCTP catabolic process (1); depyrimidination (8); dTMP catabolic process (6); dUMP catabolic process (8); dUTP catabolic process (2)
Aspect: biological process
Evidence codes: IBA biological aspect of ancestor; IDA direct assay; IEA electronic annotation; TAS traceable author statement

Genes annotated directly (2):
- NT5M (5',3'-nucleotidase, mitochondrial): involved in, TAS PMID:10899995; IBA; IEA
- NT5C (5', 3'-nucleotidase, cytosolic): involved in, IDA PMID:10681516; IBA; IEA

Further genes annotated to more specific terms (19):
- DUT (deoxyuridine triphosphatase)
- NT5C3A (5'-nucleotidase, cytosolic IIIA)
- NEIL1 (nei like DNA glycosylase 1)
- UPP2 (uridine phosphorylase 2)
- DCTPP1 (dCTP pyrophosphatase 1)
- OGG1 (8-oxoguanine DNA glycosylase)
- UPB1 (beta-ureidopropionase 1)
- NEIL2 (nei like DNA glycosylase 2)
- TYMP (thymidine phosphorylase)
- SMUG1 (single-strand-selective monofunctional uracil-DNA glycosylase 1)
- MBD4 (methyl-CpG binding domain 4, DNA glycosylase)
- NTHL1 (nth like DNA glycosylase 1)
- Q6ZN92
- DPYS (dihydropyrimidinase)
- UPP1 (uridine phosphorylase 1)
- CDA (cytidine deaminase)
- UNG (uracil DNA glycosylase)
- TDG (thymine DNA glycosylase)
- DPYD (dihydropyrimidine dehydrogenase)
